# methylcrotonoyl-CoA carboxylase complex

Organism: Danio rerio
Source: Gene Ontology annotations
Aspect: cellular component
Evidence codes: IBA biological aspect of ancestor

A protein complex capable of methylcrotonoyl-CoA carboxylase activity. In mammals, it is a mitochondrial complex comprising a dodecamer of 6 alpha and 6 beta subunits: MCCC-alpha has a covalently bound biotin essential for the ATP-dependent carboxylation; MCCC-beta possesses carboxyltransferase activity which presumably is essential for binding to 3-methylcrotonyl-CoA.

Genes annotated directly (1):
- si:ch211-198n5.11 (si:ch211-198n5.11): part of, IBA

Identifier: GO:1905202
Parent terms: is a catalytic complex
